Disease: hypomyelinating leukodystrophy 21
Species: Mus musculus
Database: Alliance of Genome Resources disease annotations
Description: A hypomyelinating leukodystrophy characterized by global developmental delay apparent from infancy with loss of motor, speech, and cognitive milestones in the first decades of life that has material basis in homozygous mutation in the POLR3K gene on chromosome 16p13.
Identifier: DOID:0070407
Synonyms: HLD21
Parent terms: is a autosomal recessive disease; is a hypomyelinating leukodystrophy
Evidence codes: IEA electronic annotation

Associated genes (1):
- Polr3k (polymerase (RNA) III (DNA directed) polypeptide K): implicated via orthology, IEA based on POLR3K (Hsa)
